Organism: Homo sapiens
Source: ChEA3 tissue library, ovary
Content: genes co-expressed with the factor in samples of this tissue

Co-expressed genes (300):
GHSR, PRSS12, RP11-769N21.2, SCARA5, CRISPLD1, SIGLEC22P, RP11-226F19.1, SPEM1, AC073621.2, OR8B7P, CLEC10A, ARHGAP25, RBMS1P1, KRT89P, RP11-534L6.3, SLC25A6P1, MTND5P16, RP11-75L1.2, IL3RA, PLA2G6, HS1BP3, HOXC12, RP11-641A6.5, HNRNPA1P70, RP4-604A21.1,
ACTN4P2, KRT71, TAS2R60, GS1-115G20.2, KRT18P67, KRT82, RP11-359I18.1, RP11-597A11.3, ENTPD4, KRT90P, KRT73, VN1R20P, RP1-48J14.1, HMGB1P35, XXBAC-BPG111L9.11, LEUTX, DNAH17, TPRX1P1, RPL12P5, OR4Q2, RP3-389A20.2, RP11-96J15.1, RP1-34L19.1, RP11-822E23.4, DNAJB3P,
AC092646.1, LLNLF-176F2.1, NDUFA9P1, OR10N1P, RP5-892F13.2, VGLL3, GU182352.1, RP11-641A6.8, TRAV21, XRCC6P1, RP11-451H23.2, RP11-153F5.2, PROP1, TSEN15P1, KRT128P, COX6A2, EXOSC3P2, RP11-157G21.2, OR10S1, RP11-345P4.11, PIPOX, TSEN2P1, TBC1D3P6, CD79A, RP11-568J23.1,
MYO1G, CH507-210P18.3, ALOX15B, RP11-144O23.22, SCIMP, IL10RA, SLC25A47P1, RASA3, PPP1R11P2, RP11-613E4.5, CCDC187, SIGLEC1, TRIM40, MAGEB3, RP11-339F13.2, CCDC166, USP17L17, CTD-2319I12.9, SNRPCP1, SEPHS2P1, CLEC3B, ITGB7, HSD3B7, RP11-120K18.3, GTF2F2P2,
IL17B, RP11-456N14.6, C22orf39, CTD-2132N18.3, RP11-775L16.1, PLIN2, RP1-172B20.6, BCL2L2, KRT85, IFIT1B, MTCYBP5, SCAND2P, VDAC1P12, AK3P4, OR9S24P, RP1-144F13.4, AC026248.1, RP11-566K11.2, NIP7P1, ITGAL, GRAP, DUXAP5, AC087499.7, CTD-2319I12.3, LILRB4,
KRT8P37, WARS1P1, SNAPC5P1, RP11-227H4.1, KLF2P4, PDLIM1P2, DECR2, CIR1P3, RP11-758I14.2, RP11-462H3.2, CDK5R1, RP11-779O18.2, AC016831.5, LACTBL1, TP53TG3C, MTCO2P20, RP11-342M1.6, SGCG, AC064853.3, RP11-586D19.1, IL17RA, DYNLL1P3, PLEKHG3, TMEM247, AC103564.6,
OSTF1P1, HNRNPA1P21, SLC9A5, METTL15P3, SMARCE1P5, TP53TG3E, JAK3, CYP4F35P, PIGV, IGLL4P, SLC25A45, FAM81A, OR10AH1P, FGFR3P1, REXO1L12P, RP11-559N14.6, CCDC140, CFD, TCL1A, KRT86, GBGT1, CD7, RP11-101E5.7, IFNA12P, FGL2,
MTCO3P20, RP11-20B24.3, TFAMP1, SLFNL1, AL591704.9, SUPT20HL1, TMEM235, CCNB1IP1P1, KRT127P, SPINK6, REL, TTLL8, DBN1, LRRN1, SLC9A4, RP11-807E13.3, CLEC20A, ANKRD17, NRROS, NOL3, AC016831.6, CRIPTOP7, NLRP5, BRD7P1, GAPDHP48,
KLHL6, IFNA2, AP001331.1, CTD-2054H24.1, HAUS6P2, FYRD1, RP1-32I10.11, CDH6, KRT43P, CDK15, RP11-613M10.9, TAS2R4, AP006288.1, TIFAB, CD27, RNF215, OR1H1P, SSTR1, ZNF764, OR8D4, ADARB2, SOX5P1, RP1-102E24.9, AC073850.6, SIRT4,
OR5S1P, FRRS1L, ARHGEF15, RP11-312J18.3, OR5A2, CTNNA1P1, SLC25A20P1, AC069513.1, CSF1R, EIF4EP5, AP2A2, SAMD3, PMM1, SLC68A1, RBM22P2, NOD1, ESPNP, IL2RB, IFNA11P, XPNPEP2, COX6CP18, RPL13AP6, RP3-422G23.4, OSBPL5, IL20,
RP11-462B18.3, MTMR12, TNRC18P1, RP11-203F10.1, NLRC5, FNDC3CP, KRT75, WDR82P1, SNX31, KLF1, COL27A1, CTC-311G1.2, PABPC1L2A, MZB1, RP11-94D20.1, NPAS4, IGLV4-60, DONSON, NAGLU, AC114814.2, ATP5MC1P7, LYVE1, MT4, DNM1P33, SEMA4D,
IL21R, SNX33P1, PTPN6, RP4-800O15.3, AC087499.5, OR1E3, ZNF90P2, AL591704.7, EEF1A1P32, KDM2B, ADGRE2, SLC6A19, KB-1042C11.1, GPR62, SLC5A10, BICD1P1, MTCO1P20, RP11-1094M14.8, RP4-680D5.4, AC008746.10, LDLRAD2, AC063976.1, KRT125P, CT83, LPAR6

Transcription factor: TBX21 (T-box transcription factor 21)
